acetylglucosaminyltransferase activity
Canis lupus familiaris, Gene Ontology annotations

Catalysis of the transfer of an N-acetylglucosaminyl residue from UDP-N-acetyl-glucosamine to a sugar.

Identifier: GO:0008375
Synonyms: GlcNAc transferase activity
Parent terms: is a UDP-glycosyltransferase activity; is a hexosyltransferase activity
Child terms with annotated genes: glucuronyl-galactosyl-proteoglycan 4-alpha-N-acetylglucosaminyltransferase activity (2); beta-1,3-galactosyl-O-glycosyl-glycoprotein beta-1,6-N-acetylglucosaminyltransferase activity (2); N-acetylglucosaminyldiphosphodolichol N-acetylglucosaminyltransferase activity (2); N-acetyllactosaminide beta-1,6-N-acetylglucosaminyltransferase activity (1); alpha-1,3-mannosylglycoprotein 4-beta-N-acetylglucosaminyltransferase activity (2); alpha-1,6-mannosylglycoprotein 2-beta-N-acetylglucosaminyltransferase activity (1); N-acetyllactosaminide beta-1,3-N-acetylglucosaminyltransferase activity (4); protein N-acetylglucosaminyltransferase activity (1); phosphatidylinositol N-acetylglucosaminyltransferase activity (2); alpha-1,6-mannosylglycoprotein 6-beta-N-acetylglucosaminyltransferase activity (2); O-fucosylpeptide 3-beta-N-acetylglucosaminyltransferase activity (3); beta-1,3-galactosyl-O-glycosyl-glycoprotein beta-1,3-N-acetylglucosaminyltransferase activity (1); acetylgalactosaminyl-O-glycosyl-glycoprotein beta-1,6-N-acetylglucosaminyltransferase activity (1); glucuronosyl-N-acetylglucosaminyl-proteoglycan 4-alpha-N-acetylglucosaminyltransferase activity (3); protein O-acetylglucosaminyltransferase activity (3)
Aspect: molecular function
Evidence codes: IBA biological aspect of ancestor; IEA electronic annotation; ISS sequence or structural similarity

Genes annotated directly (3):
- EXT1 (exostosin glycosyltransferase 1): enables, IBA
- EXTL1 (exostosin like glycosyltransferase 1): enables, IBA
- POMGNT2 (protein O-linked mannose N-acetylglucosaminyltransferase 2 (beta 1,4-)): enables, ISS

Genes annotated directly: enables, IEA (11):
- HEXB (hexosaminidase subunit beta)
- MGAT4D (MGAT4 family member D)
- MGAT4A (alpha-1,3-mannosyl-glycoprotein 4-beta-N-acetylglucosaminyltransferase A)
- GCNT1 (glucosaminyl (N-acetyl) transferase 1)
- B3GNT6 (UDP-GlcNAc:betaGal beta-1,3-N-acetylglucosaminyltransferase 6)
- B3GNT4 (UDP-GlcNAc:betaGal beta-1,3-N-acetylglucosaminyltransferase 4)
- HEXA (hexosaminidase subunit alpha)
- B3GNT3 (UDP-GlcNAc:betaGal beta-1,3-N-acetylglucosaminyltransferase 3)
- MGAT5 (alpha-1,6-mannosylglycoprotein 6-beta-N-acetylglucosaminyltransferase)
- GCNT2 (glucosaminyl (N-acetyl) transferase 2)
- POMGNT1 (protein O-linked mannose N-acetylglucosaminyltransferase 1 (beta 1,2-))

Genes annotated directly: enables, IBA; IEA (9):
MGAT4E MGAT4C GCNT3 LOC102156144 MGAT4F LOC100682872 LOC119879146 MGAT4B A4GNT

Further genes annotated to more specific terms (16):
- A0A8I3PHR6
- ACCS (1-aminocyclopropane-1-carboxylate synthase homolog (inactive))
- ALG14 (ALG14 UDP-N-acetylglucosaminyltransferase subunit)
- B3GNT8 (UDP-GlcNAc:betaGal beta-1,3-N-acetylglucosaminyltransferase 8)
- EOGT (EGF domain specific O-linked N-acetylglucosamine transferase)
- EXTL2 (exostosin like glycosyltransferase 2)
- EXTL3 (exostosin like glycosyltransferase 3)
- LFNG (LFNG O-fucosylpeptide 3-beta-N-acetylglucosaminyltransferase)
- LOC111097775 (uncharacterized LOC111097775)
- MFNG (MFNG O-fucosylpeptide 3-beta-N-acetylglucosaminyltransferase)
- MGAT2 (alpha-1,6-mannosyl-glycoprotein 2-beta-N-acetylglucosaminyltransferase)
- MGAT5B (alpha-1,6-mannosylglycoprotein 6-beta-N-acetylglucosaminyltransferase B)
- OGT (O-linked N-acetylglucosamine (GlcNAc) transferase)
- PIGP (phosphatidylinositol glycan anchor biosynthesis class P)
- PIGQ (phosphatidylinositol glycan anchor biosynthesis class Q)
- RFNG (RFNG O-fucosylpeptide 3-beta-N-acetylglucosaminyltransferase)
